GO term: protein kinase B binding
Species: Canis lupus familiaris
Database: Gene Ontology annotations
Description: Binding to protein kinase B, an intracellular kinase that is important in regulating glucose metabolism.
Identifier: GO:0043422
Synonyms: Akt binding; PKB binding
Parent terms: is a protein kinase binding
Aspect: molecular function
Evidence codes: IBA biological aspect of ancestor; IEA electronic annotation

Genes annotated directly (2):
- APPL1 (adaptor protein, phosphotyrosine interacting with PH domain and leucine zipper 1): enables, IBA; IEA
- BCL10 (BCL10 immune signaling adaptor): enables, IBA; IEA

Genes annotated directly: enables, IEA (5):
- RARA (retinoic acid receptor alpha)
- CCDC88A (coiled-coil domain containing 88A)
- ANKRD2 (ankyrin repeat domain 2)
- PINK1 (PTEN induced kinase 1)
- ARRB2 (arrestin beta 2)
